GO term: response to prostaglandin E
Species: Bos taurus
Database: Gene Ontology annotations
Description: Any process that results in a change in state or activity of a cell or an organism (in terms of movement, secretion, enzyme production, gene expression, etc.) as a result of a prostagladin E stimulus.
Identifier: GO:0034695
Synonyms: response to prostaglandin E stimulus
Parent terms: is a response to prostaglandin; is a response to alcohol; is a response to ketone
Child terms with annotated genes: cellular response to prostaglandin E stimulus (5)
Aspect: biological process
Evidence codes: IEA electronic annotation

Genes annotated directly: involved in, IEA (6):
PTGER4, GNAI1, SCN11A, GNAQ, TGFBR3, PTGER1

Further genes annotated to more specific terms (4):
- A0AAF6ZDH4
- GNB1 (G protein subunit beta 1)
- GNG2 (G protein subunit gamma 2)
- PTGER2 (prostaglandin E receptor 2)
